Organism: Gallus gallus
Source: Gene Ontology annotations
Aspect: biological process
Evidence codes: IEA electronic annotation

Genes annotated directly (1):
- TM9SF2 (transmembrane 9 superfamily member 2): involved in, IEA

Further genes annotated to more specific terms (2):
- TCF7L2 (transcription factor 7-like 2 (T-cell specific, HMG-box))
- CTNNB1 (catenin beta 1)

GO term: regulation of heparan sulfate proteoglycan biosynthetic process
Any process that modulates the rate, frequency or extent of heparan sulfate proteoglycan biosynthesis. Heparan sulfate proteoglycan biosynthetic processes are the chemical reactions and pathways resulting in the formation of the heparan sulfate proteoglycan, which consists of a core protein linked to a heparan sulfate glycosaminoglycan. The heparan sulfate chain is composed of the repeating disaccharide unit beta-(1,4)-N-acetyl-D-glucosamine-alpha-(1,4)-hexuronic acid.
Identifier: GO:0010908
Parent terms: is a regulation of protein O-linked glycosylation
Regulates: regulates heparan sulfate proteoglycan biosynthetic process
Child terms with annotated genes: positive regulation of heparan sulfate proteoglycan biosynthetic process (2)
